# PMC5073891-12885 2016 2851 MOESM5 ESM.xlsx-Up-regulated genes-Symbol

Organism: Homo sapiens
Source: Enrichr library Rummagene signatures
Set type: gene sets mined from supplementary tables of open-access papers
Resource: https://rummagene.com/

Labelled up (1535):
CDC20, ALG3, PRDM10, SLC36A1, PIK3R3, RTF2, DDX49, AGFG1, TNFRSF25, EIF2AK1, GALK2, THOC5, SAP30, PAPSS1, SLC35E3, LSM4, ATP6V1D, CEP152, TTC27, POLD1, AP1M2, RAD21, UBE2L5, POGK, MFF,
CDK4, EEF1E1, VPS33A, UEVLD, OSER1, RTL8C, PPP2R3C, HMGB2, CYC1, SEPHS1, MPC2, NOL7, KLF13, STC1, LTA4H, G6PD, PON2, HEATR1, MCM4, APOBEC3D, GNPDA1, WASF2, CABYR, CUL4B, SUPT16H,
SRC, COPS7B, MLLT11, ILF2, ASCC3, TMCO1, CASK, MYO19, SNX16, DTL, FEM1B, ZC3H3, PJA1, AHCTF1, BUB1, COL15A1, ZNF532, AP2B1, EIF3E, PRRC1, MRFAP1, CLN6, SF3A1, GMCL1, SNRPB2,
CKAP4, RFC2, MRPL22, GMCL2, COMMD3, FAT1, HPS1, CCNB1, TUFT1, ITPA, TWF2, TRMT112, SEZ6L2, GSDMD, WAC, DPP8, NARF, MCM2, RPS24, TP53BP2, PQBP1, CA12, LYPLA1, HLTF, ENPP4,
EIF5B, TRIM32, CKAP5, MLH1, ZBED5, COL7A1, WASHC5, SLC26A6, CD2BP2, MAD2L1BP, UBE2E1, CAPZA2, TULP4, TARBP2, SPINK1, AATF, RAB5IF, PRKAR2A, MORC2, CRTAP, TKT, TP53BP1, TACC3, CANX, POLR3K,
PAQR4, IFT52, TBL1XR1, MRPL42, SSR3, NCKAP1, SMYD2, MRS2, ATF2, CCT3, DARS2, SOCS5, TRIM37, CEP55, ABI2, METTL13, DCAF7, NUP107, CDKAL1, ZFYVE26, GLS, PPP2R5A, IGBP1, RNF34, EXO1,
MED8, DNM1L, PLCG1, DDX1, AP3S1, TBCB, APEX1, DOLK, RBMX2, PPIA, ABCC4, ZFC3H1, PES1, PSMC2, ADAM10, COL5A3, EFNA4, CS, MICALL1, JARID2, SWAP70, ARHGEF11, MTMR11, RAB11FIP2, CELSR3,
ALG6, PRR7, B9D1, COXFA4L2, CPSF4, TIMM9, SKA1, RFXANK, PI4K2A, PSMB3, ABCF2, TMEM38B, CHMP6, SOX13, PRUNE1, IGF2BP2, JPT1, RFWD3, TOR3A, ITGB1, DLG5, KIF23, CSRP2, CDT1, LSM2,
TCERG1, BABAM2, PIP4K2C, ITGAV, ARL2BP, MIIP, KDM3B, ASPM, OSBPL3, IARS1, IP6K2, HSP90AB1, GAB4, MAPK1, BCAP29, APH1A, PRIM1, ZNHIT3, BLM, PSMC6, PTTG1, HJURP, ENSA, KIF14, DHX29,
CASC3, ABCD1, RPS7, APEX2, BID, RPIA, ECT2, GAS2L1, MRPL13, LRRC14, TMEM132A, CNIH4, RAC1, MED20, LAPTM4B, GINS3, VWF, DHX30, PSMD10, PSEN2, NELFB, SLC2A6, GTSE1, DIDO1, C1QL1,
LAGE3, YWHAH, PARP1, TRIM31, SCNM1, VCP, MELK, MYO5C, DUSP12, AGPAT4, TTLL4, RPS16, PSPH, MAPK6, IQCB1, FDFT1, FAM168B, SFMBT1, EIF3K, RUSC1, H3C14, TAF9, ACLY, ELOVL1, VPS35,
PPDPF, RPL8, UBAP2, BMI1, CPD, RAB2A, PCSK5, UBE3B, NCKIPSD, VBP1, CBX8, HTATIP2, PRR3, TINF2, SQSTM1, SAC3D1, KIF11, TIPRL, NOP56, GNA12, HINFP, VPS72, PPAT, HEATR6, GPX7,
C1GALT1, PPP1R2, BBS10, SULT1C2, NIPA2, BOP1, ACAP2, RAP2A, SLC38A6, ZBED4, NEMP1, TFIP11, PDLIM7, BECN1, MUC13, SYF2, ATP6V1E1, LRRC42, EIF3D, SPDL1, SUZ12, PRSS2, PDE6D, MAGEA1, SEMA4F,
GOLGA3, CAMK2G, UBL4A, MRGBP, GNB5, CD151, CDK5RAP1, NAT10, RTN3, TMEM168, MED12, CDH13, YEATS4, SMARCD1, ATP6V1C1, CORO1B, EXOSC5, NUP205, NLK, MCRS1, ARPC2, LIN37, SIRT4, CDK5, THTPA,
PTK2, BCOR, FLOT1, MAPRE1, GTF3C3, FASTKD1, ZNF207, MTCH1, HSPBAP1, TMEM14B, HEXA, EIF2B4, WDR5B, PCNA, MICB, CAPRIN1, GRINA, JAG2, PARP2, DHX16, TMEM14DP, EIF2B2, TRIP13, CDCA8, FTSJ1,
FASTKD3, COX11, SAE1, ARL8B, ATAD2, BUD31, B4GALT7, CYP2R1, HNRNPR, PLXNA1, MMP11, PPP1R2B, YWHAB, WFS1, SUB1, CTPS2, ABHD3, FASTK, STC2, FAIM, BAK1, CEP68, PRKDC, ZNF106, SPCS1,
CNPY2, KIF20A, COPB1, COL4A1, DENND5A, COPZ1, MCM3, FUBP1, RECQL4, GRN, NUAK1, HMMR, MAP1S, CAD, DDX46, NUP62, PIR, DSCC1, CD46, YWHAZ, H2AZ1, CCNA2, UBE2Z, ERGIC3, RALA,
TBL2, PDCD5, PLEKHF2, ADSS2, MAPKAPK5, RAD54L, ACYP1, SLC4A2, BOLA1, PIK3CB, STX3, CTNNA1, SCRIB, ZNF318, PLCE1, DCTN1, PSMB2, TMEM127, EZH2, PSMC4, POLDIP3, GGPS1, PSME3, SMYD3, CTSL,
POP4, ACOT8, NRAS, RTRAF, MCM10, SLC30A5, NKIRAS2, UBFD1, ACSM1, RAB29, DNAAF5, GINS4, NUDT2, SMARCA4, GLTP, SMS, RPS20, KHDRBS3, TPM1, KCTD2, GPSM2, DUT, HSP90AB3P, CENPA, MAPKAP1,
MAGEA8, TRIM28, SLC22A5, SQLE, CDC123, SIRT7, PSMB5, TOMM34, CHN1, ZMPSTE24, KIF18A, TIMELESS, CKS2, WDR41, SLC41A3, SSBP1, RRAGD, EIF3B, VARS1, UBE2A, PLK4, ABI1, CYBC1, RRAGC, SOX9,
EXOC2, CENPN, PFAS, CEP83, SCGN, HARS2, COMMD4, OTUB1, TARBP1, RRP7A, BBX, RFC4, TRMT5, DDX54, CAP1, CLIC1, AKR1B15, STX6, FABP4, SART3, AACS, ERCC3, NOL11, ZNF146, RRM2,
UBE2I, BTN2A1, CALM3, CCT8, CDC25B, IP6K1, ZNF143, ENTREP3, RB1CC1, MRM2, SERPINH1, NUSAP1, NCBP2L, CSTF2, RFX5, LRRC1, AIDA, TOX4, PSMD1, LRP10, SPP1, DDX10, TAX1BP1, COPA, CCDC86,
RAE1, LMNB2, CCT2, TXNRD1, PSME1, CLASP2, QRICH1, ANKRD49, YEATS2, RFC3, MFAP1, LANCL1, DAXX, KIF5B, MRTFA, PSMD14, PTDSS1, AP3M2, MEN1, RPRD1A, YIPF6, ASAP1, SHC1, GTF3C2, ARPP19,
ELOVL5, PDSS1, PRKAG1, LARP1, NRCAM, RNF216, CIAPIN1, FKBP1A, CTBP1, PRMT5, MRFAP1L1, ADIPOR1, PIGC, DKC1, LAMC1, RNFT2, EIF4ENIF1, NMB, CENPE, RUVBL1, BRCA1, MAFG, FBL, FLAD1, TUBD1,
TUBA1B, SENP7, NHERF1, GOLT1B, NFKBIE, TAF7, LEF1, UBE2C, ACTL6A, GGH, DPP3, UTP6, ZNF3, TAF5, RSRC1, U2AF2, GINS2, PRKCD, TRAF5, KLHL21, PUS7, CSNK2A1, FADD, ENY2, SKP2,
RIOX1, MAGEA6, VPS8, ITGA6, BARD1, NSL1, GGA3, FKBP11, EXOSC4, ATP6V1A, HDAC2, KIFC1, PBK, VAT1, DDOST, KIAA0232, USP21, CTSV, LGALS3, RNF8, NFE2L3, ASF1B, MAP2K5, ARF1, RPAP1,
COPS6, CENPF, SYNJ2, NUP160, SLC68A1, FKBP1C, DTNA, PIGF, TK1, RPS18, PLA2G4C, DONSON, GTPBP4, ITGB3BP, TMEM14C, RARS1, MPZL1, PDCD6, SRRD, TAF1B, ITGB5, LCMT1, HEXB, RNF43, MRPL48,
SMG5, CENPU, GCNT3, CBX1, NUDT1, SCYL3, GNL2, TDRKH, IGBP1C, CRNKL1, TEX10, PKNOX1, AZIN1, COPS8, DPM1, SORT1, CSNK2B, PPP1CC, COMMD10, ABCF2-H2BK1, THY1, POLR2K, PSRC1, NUP42, PFDN6,
BMP4, MED7, MLEC, METTL3, SMPD2, CCNG2, MAGEA11, DPY19L4, TMEM14EP, ZMAT5, MTIF2, UBE2L3, CCNF, KLHL23, H3C15, TMPO, PSMA1, TRIM24, RNF41, GPAA1, GMFB, FANCF, NES, CLN3, ARB2A,
MRPS12, ELAVL1, FBXO46, NUP37, EGLN1, POLR2D, BRIX1, SRPK1, NPC1, LASP1, COG5, RASSF4, PEX11B, GFUS, PACS2, G6PC3, MCM5, STIL, VRK1, H1-0, SLC9A6, AGPAT1, ZNF45, LPGAT1, RPL31,
RHOA, TTC13, PRMT1, TACC2, PRR13, RHEB, USP1, ZKSCAN3, WWP2, RPL27, MAGEA4, TOPBP1, TMEM106C, CCDC88A, PLVAP, CDC25C, CBLL1, AGPS, ACTR5, MKRN2, REPIN1, CKAP2, ONECUT2, NCAPD2, CUTA,
FNDC3B, FANCG, ZKSCAN5, TBCC, HAT1, RNF44, TFRC, SMARCC2, KLHL7, RBBP5, CDCA3, LCN2, NUP155, GORASP2, TUBG1, ATP6V1F, RPL6, CREB3L2, ZHX2, WDR55, OLFML2A, TMEM161A, KIF15, SMARCAL1, RBM12,
EIF2B1, STAM, HRAS, HSPA14, ZSCAN5C, IPO9, PCDH17, PSME2, EIF3M, POLR3C, SATB2, PRSS3P2, F13A1, HACD3, ARPC1A, OAS3, HUWE1, USP39, ERMP1, MDK, RPS5, SLC9D1, PEA15, MAP2, RACGAP1,
TRAF2, RNASEH2A, COL1A1, ZFPL1, NQO1, ABCC10, ZNF668, AGBL5, TIPIN, GBP3, DNAJB6, NOL6, KHDC4, BYSL, RHBDD3, ARPC5, TRAM1, MFHAS1, PUF60, RO60, CDC42EP4, STXBP6, E2F3, CAMLG, CDC5L,
COL5A2, HMGA1, ZSCAN5B, POLA2, PYGB, DSTYK, RIT1, NPC2, SNRPD3, SCAMP3, RALBP1, TTF1, GMNN, RPS6KA3, ZWILCH, EIPR1, KDELR2, SUV39H1, SLBP, ARL2, NSF, TMEM184B, LIG3, ANAPC1, ABCF1,
ROBO1, NGRN, KIF4B, GLA, TRIM27, ZC3HAV1, GIPC1, TPP1, RRP9, NABP2, PIGZ, SNRPD2, CHD1L, MAD2L1, GTPBP2, CNOT3, LANCL2, OXLD1, STAG2, KATNA1, OTUB2, TMEM14A, EPRS1, RPS10, FIBP,
UFC1, GBP1, NUP93, CAMSAP1, KDELR3, LYRM2, CHAF1B, NHP2, RAD54B, GMPS, CAP2, CD34, CACYBP, VPS33B, THBS4, RUFY1, SYPL1, SSR2, ABCC5, MAGEA9B, ATIC, PLCB1, JMJD4, MAP3K7, SCPEP1,
UNC119, NELFCD, HSPA4, DAD1, IGF2BP3, TUBB2A, TBCE, RGS5, CFAP298, NDC1, LBR, VPS54, JTB, CENPM, KLHL12, TPRKB, MAZ, HKDC1, PHF20L1, TWF1, PTPN12, ARFGEF2, P2RX4, RIC8A, KNTC1,
GOLPH3L, SEMA3G, SNAP23, CSE1L, CFL1, CCNE1, PSMD2, PTTG3P, MSX1, SNRPG, UBE2M, ADGRG2, NDC80, POLE3, FAM50A, SMAD5, PSMG2, TTK, LZTR1, TDRD7, SKIC3, ATP5MF, PAK1, SPATA2, ZNF473,
PRCC, TYW2, FOXM1, CDS1, ACTR2, RRP15, TUBA1A, TOP2A, GNPAT, PRMT3, RPSA, SPON2, TMEM115, RABGGTA, RAB28, ANXA2P2, ZNF35, ASXL2, PTPN1, COPE, TCF3, CHCHD3, MRPL18, TUBA1C, FBXO11,
TMEM147, AKR1B10, PRKAB1, RHBDF2, COMMD8, SAP130, TJAP1, VDAC1, RTP4, CDC7, OIP5, COX6B1, TCEA1, APOBEC3B, SLC61A1, MTREX, NDUFA1, PARP12, SPTAN1, PLA2G1B, DYNC2LI1, ZNF267, DVL3, DRAP1, UPF3B,
UCK2, CTNNB1, MCTS1, ZNF174, DDX41, FKBP3, NONO, LAMA3, SRGAP2, UNC45A, MID1IP1, ZNF142, CSNK1D, PACSIN2, MIEF1, ADSL, CCT7, NSDHL, RRP7BP, TRRAP, TRAPPC9, SRI, SLC1A4, GEMIN6, ENOPH1,
DAP3, TASP1, SF3B2, AP3B1, NOL8, ATP2A2, CTR9, RAD51AP1, ATP6AP1, BPGM, NOX4, SNRPA, STIP1, RBM15B, TRPM4, CETN2, MRPL9, CCL20, H3C2, SMIM8, BCAP31, PRC1, UBXN2B, EIF3H, SMARCE1,
BANF1, NCSTN, GAB2, RAN, DDB1, LMNA, EXOC7, COX7A2L, TSNAX, IGSF3, ZNF219, CYRIB, BPNT2, NPAS2, SMC4, RBM3, VPS37C, MAP4K3, PALLD, TTC1, PARD3, AURKA, TBC1D31, NTAQ1, MDC1,
EIF4A3, CNOT6, CENPQ, NAGPA, BLTP2, FASTKD4, TOMM20, EP300, MED22, MRPL24, RNF144A, POLR2G, TEAD3, MMP9, DRAM1, CANT1, PTCD1, GRB2, CDKN2A, ATP5MC2, DNMT1, EDEM2, MAEA, MYH9, RTL8A,
RAB22A, HERC2, ZNF606, TRMU, ELK4, HEMK2, PPP1R11, MAGEA2B, RPS8, JRKL, SF3B4, PLOD3, SPAG5, NEB, ZWINT, RELB, CLK2, ANO10, RAB4A, CKLF, MAP4K4, ACTR3, PDS5B, HEY1, DVL2,
WDR12, ZNF7, XPO4, NFYA, CDK5RAP2, SLC7A6, SLC38A12, PRSS3, TPX2, KIF2C, HIKESHI, S100A10, PRSS1, ZNF836, MAPK9, RABIF, SNRPGP15, LSM12, DCTN2, BLVRA, SSR1, RNF7, APOBEC3H, TRIM68, RRM1,
KLHL18, ATP6V0B, APOBEC3F, CRYBG2, NACC2, RBM42, CAPNS1, FANCE, SLC4A1AP, AVL9, DYNLL1, TXN, POP1, RASL12, POLR3F, TAF10, PSIP1, PLXNA3, WDR45B, UBA3, OLFML2B, MTERF3, WIPI1, ALDH18A1, TCFL5,
SCARA3, ADNP, KIF4A, CDH11, DLGAP4, METTL5, PCGF1, PIGT, MAGEA10, WDCP, SMC2, RPP40, RPS14, RPN2, SSUH2, CSNK2A3, SMARCC1, ILF3, GPKOW, INTS8, RASSF1, FAM20B, ARPC1B, STOML1, IFT81,
PCBP4, SCAMP5, SEC13, MTMR2, NEK2, ITGB1BP1, SLC39A6, NIF3L1, PSMB4, CBX4, PWP1, TMEM126B, BTBD3, NECAB3, MED24, ATP5PD, HMGXB4, RNF115, UTP18, SHARPIN, POGZ, MTDH, NDRG3, EIF2S2, SLC2A5,
CUL2, ACACA, SPA17, PPP4R1, MPV17, WSB2, TRMT1, H2BC13, GPD1L, URM1, TOMM40, PPP1R2P1, H3C13, STMN1, PPM1D, NME7, HGS, FBXL6, PNMA1, UBR5, SUPT6H, MAGEA3, NETO2, ZNF696, NPLOC4,
MSL1, FBXL18, METTL4, RASGRP3, NCAPG, ABHD4, GTF2E1, PAXIP1, ASB6, PIGB, ZSCAN5A, SLC38A1, NSMAF, HMBS, ENO1, RHOT1, DCK, UFD1, SLC35B1, SPAST, UCHL5, GRK6, SP2, TTC23, RCN2,
PAFAH1B3, SFN, DYNC1H1, PRPF6, XPO1, MCM7, TTF2, ACTR10, RALY, DPAGT1, TTC33, PPFIA1, DBN1, GPN1, BBLN, MTFR1, GBP2, TFCP2, ZFR, RPLP2, RRP1B, SPRING1, NUP85, PDCD10, HYAL3,
B3GALNT1, ATP2C1, NEU1, HYOU1, ZKSCAN4, UBE2O, CALCRL, BAG2, RAB5C, NAT9, SLC1A3, FTSJ3, SP3, DLAT, CALU, LYRM4, SNX27, PDGFA, TLK1, VPS11, USP3, DR1, MAGEA2, REXO4, SNX24,
RTL8B, CCNB2, SLC25A3, KIFAP3, HIP1, MFSD6, LAMA4, COPB2, MEA1, NUP133, SPATS2, GLRX3, SAP30L, ANXA2, KIF2A, ESM1, APOBEC3G, MAGEA12, BRMS1, NOTCH3, MICA, BTN2A3P, HAX1, ADA, RPL23A,
GATAD1, RAD9A, P4HA2, UBA52, SMG7, TERF1, MYO5A, ZSCAN5DP, LPCAT1, GGCT, BTG3, BSG, PA2G4, PODXL, PSMD4, PRKAB2, PPARG, GNB1L, PKN1, YWHAQ, BUB3, PDCD2, NT5DC2, CD320, STT3A,
GPC3, CDC25A, CLDN15, AURKB, MCM6, SLC12A9, ENOX2, SPC25, DEDD, RAD51C, GLB1, ZNF841, FANCI, MAGEA9, RBL1, TAF6, FXR1, PPM1G, TFG, GNPTAB, RIPK2, B4GALT3, RPS27A, CHD7, RPSA2,
BCAT2, PIMREG, PSMA6, DRG1, PTP4A3, TSG101, CHEK1, CCT6A, SNX13, RPS21, TTLL5, SND1, TMED9, BAIAP2L2, SPATS2L, TAGLN2, POLR2H, TAP1, PUS1, VPS45, POLA1, NPTN, KPNB1, COL4A2, DCP2,
GTF2IRD1, DOCK9, SEC23B, NAE1, RAB15, ALDH3A1, MRPS10, CYREN, MNS1, DPF2, HS1BP3, FNBP1L, TRIOBP, UBAP2L, XPOT, CDC23, ACTR6, HNRNPUL1, COMMD3-BMI1, CBLL2, PPP2R1A, ALDOA, PSMA4, YTHDF3, CCT4,
TGM3, ATP1A1, SNRPC, BTN2A2, ACBD3, DPH2, ALKBH4, SEH1L, SLCO2A1, CRLF3, CHAF1A, HCFC1, CLTC, TAF2, NBN, PAK1IP1, MTMR14, CAPG, ACSL4, DHDDS, LSM3, COX6C, NCBP2, XK, CDCA4,
MNAT1, CDKN3, VPS28, CCNE2, ALG8, SSB, RBBP7, CEMIP, GNS, EPS15L1, MAPT, MYCN, NCAPG2, RNF220, RFC1, IRAK1, RPS17, FEN1, ASPH, UBA2, ELP4, UQCRB, DLGAP5, RC3H2, CDC42SE1,
ZNF217, TPD52L2, THOC7, CSTB, RBM12B, ADAR, CILK1, SLC39A1, MID2, PTTG2

Study: PMC5073891
